organelle outer membrane
Mus musculus, Gene Ontology annotations

The outer, i.e. cytoplasm-facing in a cellular organelle, lipid bilayer of an organelle envelope.

Identifier: GO:0031968
Parent terms: is a outer membrane; is a bounding membrane of organelle; part of organelle envelope
Child terms with annotated genes: nuclear outer membrane (35); mitochondrial outer membrane (220)
Aspect: cellular component
Evidence codes: IEA electronic annotation; ISO sequence orthology

Genes annotated directly (1):
- Agtr1a (angiotensin II receptor, type 1a): located in, ISO; IEA

Further genes annotated to more specific terms (252):
4930550C14Rik, Abcb6, Acacb, Acsl1, Acsl3, Acsl4, Acsl5, Acsl6, Agpat4, Aifm1, Aifm2, Akap1, Angel1, Armc1, Armc10, Armc12, Armcx1, Armcx2, Armcx3, Armcx6, Asl, Ass1, Atad1, Atf2, Bad,
Bak1, Bax, Bcl2, Bcl2a1a, Bcl2a1d, Bcl2l1, Bcl2l10, Bcl2l2, Becn1, Bid, Bnip1, Bnip3, Bnip3l, Bok, Bri3bp, Capn10, Ccdc127, Chdh, Cisd1, Cisd2, Clic4, Clmn, Cnp, Cnr1, Coasy,
Cox14, Cpt1a, Cpt1b, Cptp, Cstad, Cyb5b, Cyb5r3, Dao, Dele1, Dhcr7, Dmd, Dmpk, Dnajc11, Dnm1l, Emd, Eno1, Epha4, Exd2, Fate1, Fbxl4, Fis1, Foxo3, Fundc1, Fundc2, Gck,
Gdap1, Ghrhr, Gimap3, Gja1, Gk, Gk2, Gpam, Gpat2, Gpr35, Grk2, Gykl1, Hadhb, Hax1, Hk1, Hk2, Hk3, Hkdc1, Itpr3, Itprip, Kash5, Kmo, Letmd1, Lpin1, Lrpprc, Lrrk2,
Ltc4s, Maoa, Maob, Mapkap1, Marchf5, Mavs, Mcl1, Mff, Mfn1, Mfn2, Mgarp, Mgst1, Mgst3, Mief1, Mief2, Miga1, Miga2, Mims2, Misfa, Mlxip, Moap1, Msto1, Mt3, Mtarc1, Mtarc2,
Mtch1, Mtch2, Mtfr1l, Mtor, Mtx1, Mtx2, Mtx3, Muc20, Mul1, Myo19, Myoc, Nav3, Nelfb, Neu4, Nipsnap2, Nlrx1, Nme1, Nme3, Nme4, Nos1, Ntrk3, Nucb2, Nutf2, Opa1, Pde2a,
Pebp1, Pgam5, Pgrmc1, Phb1, Phb2, Pi4kb, Pigbos1, Pink1, Pld6, Plec, Ppp1cc, Ppp1r15a, Ppp2r2b, Pptc7, Prkn, Prnp, Psen1, Ptgs2, Ptrh2, Qtrt1, Qtrt2, Rab11fip5, Rab32, Retsat, Rhot1,
Rhot2, Rmdn3, Rnf185, Rps6kb1, Rsad2, Rtn4ip1, Samm50, Sarm1, Serac1, Sfxn2, Sh3glb1, Sigmar1, Slc11a2, Slc22a3, Slc25a4, Slc25a46, Slc25a47, Slc27a1, Slc44a1, Slc44a2, Slc8a3, Smcp, Smim26, Smpd4, Snca,
Snn, Sox10, Spart, Spata18, Spata19, Spire1, Star, Stard7, Sting1, Stmp1, Syne1, Syne2, Syne3, Syne4, Synj2bp, Tafazzin, Tigar, Tmem109, Tmem53, Tomm20, Tomm20l, Tomm22, Tomm34, Tomm40, Tomm40l,
Tomm5, Tomm6, Tomm7, Tomm70a, Trabd, Traf3ip3, Trim14, Tspo, Tspo2, Ubb, Ubc, Ufl1, Ugt2b1, Ugt2b35, Ugt2b36, Ugt2b37, Ugt2b38, Ugt2b5, Usp30, Vat1, Vdac1, Vdac2, Vdac3, Vps13a, Vps13c,
Wasf1, Znfx1
